Organism: Homo sapiens
Source: Harmonizome dataset Pathway Commons Protein-Protein Interactions
Set type: interacting protein
Association: protein-protein associations from low-throughput or high-throughput protein-protein interaction data
Measurement: association by data aggregation

Genes (7):
BAG3, GNAQ, HNF4A, NDUFAB1, NRF1, UBC, VANGL1

Set: NT5C3A
5'-nucleotidase, cytosolic IIIA. This gene encodes a member of the 5'-nucleotidase family of enzymes that catalyze the dephosphorylation of nucleoside 5'-monophosphates. The encoded protein is the type 1 isozyme of pyrimidine 5' nucleotidase and catalyzes the dephosphorylation of pyrimidine 5' monophosphates. Mutations in this gene are a cause of hemolytic anemia due to uridine 5-prime monophosphate hydrolase deficiency. Alternatively spliced transcript variants encoding multiple isoforms have been observed for this gene, and pseudogenes of this gene are located on the long arm of chromosomes 3 and 4. [provided by RefSeq, Mar 2012] (NCBI Entrez Gene Database, 51251)
Link: http://www.ncbi.nlm.nih.gov/gene/51251
